Phenotype: increased circulating magnesium level
Species: Rattus norvegicus
Database: Rat Genome Database, Mammalian Phenotype annotations
Description: an elevation in the blood concentration of magnesium
Identifier: MP:0010092
Synonyms: elevated circulating magnesium level; hypermagnesaemia; hypermagnesemia
Parent terms: is a abnormal circulating magnesium level; is a increased magnesium level

Genes whose perturbation gives this phenotype (1):
- Kcnj16 (potassium inwardly-rectifying channel, subfamily J, member 16): PMID:28931751
